Organism: Sus scrofa
Source: Gene Ontology annotations
Aspect: molecular function
Evidence codes: IBA biological aspect of ancestor; IEA electronic annotation

Genes annotated directly (3):
- CHN1 (chimerin 1): enables, IBA
- ANKS1A (ankyrin repeat and sterile alpha motif domain containing 1A): enables, IBA; IEA
- NCK1 (NCK adaptor protein 1): enables, IBA; IEA

Genes annotated directly: enables, IEA (8):
ABL1, AQP1, CBL, FYN, PIK3CG, PTPN1, SHC1, SRC

Genes annotated directly: enables, IEA; IBA (7):
- EFNA1
- EFNA2
- EFNA3
- EFNA4
- EFNA5
- EFNB1
- EFNB2

GO term: ephrin receptor binding
Binding to an ephrin receptor.
Identifier: GO:0046875
Synonyms: Eph receptor binding
Parent terms: is a signaling receptor binding
